Organism: Homo sapiens
Source: Enrichr library PhenGenI Association 2021
Set type: genes mapped to variants associated with a trait
Resource: https://www.ncbi.nlm.nih.gov/gap/phegeni

Genes (13):
CASC15, DPT, EEF1A1P22, FGF18, GABRG3, LOC400499, NAV2, RPL7AP21, SMIM23, SOX1, SYT16, TEX29, WDR72

Gene list: Hepatitis
